Organism: Bos taurus
Source: Gene Ontology annotations
Aspect: biological process
Evidence codes: IBA biological aspect of ancestor; IEA electronic annotation; ISS sequence or structural similarity

Genes annotated directly (5):
- BAX (BCL2 associated X, apoptosis regulator): involved in, ISS; IBA
- BBC3 (BCL2 binding component 3): involved in, IEA
- CCL3 (chemokine (C-C motif) ligand 3): involved in, IEA; ISS
- FOXO3 (forkhead box O3): involved in, IEA
- GRN (granulin precursor): involved in, IEA

Genes annotated directly: involved in, IBA (6):
CASP9, CASP3, GSK3A, CASP14, CASP6, CASP4

Genes annotated directly: involved in, ISS (6):
- ATF4 (activating transcription factor 4)
- CDK5 (cyclin dependent kinase 5)
- CDK5R1 (cyclin dependent kinase 5 regulatory subunit 1)
- DDIT3 (DNA damage inducible transcript 3)
- RILPL1 (Rab interacting lysosomal protein like 1)
- TGFB2 (transforming growth factor beta 2)

Further genes annotated to more specific terms (1):
- FBXW7 (F-box and WD repeat domain containing 7)

GO term: positive regulation of neuron apoptotic process
Any process that activates or increases the frequency, rate or extent of cell death of neurons by apoptotic process.
Identifier: GO:0043525
Synonyms: positive regulation of programmed cell death, neurons; up regulation of neuron apoptosis; up-regulation of neuron apoptosis; upregulation of neuron apoptosis
Parent terms: is a positive regulation of apoptotic process; is a regulation of neuron apoptotic process
Regulates: positively regulates neuron apoptotic process
Child terms with annotated genes: positive regulation of oxidative stress-induced neuron intrinsic apoptotic signaling pathway (1)
